Organism: Drosophila melanogaster
Source: Alliance of Genome Resources curated wild-type expression

Genes expressed here (10):
- ChAT (Choline acetyltransferase): (adult stage, in situ reporter) PMID:19565664
- Clk (Clock): (adult stage, in situ reporter) PMID:31856635
- cry (cryptochrome): (adult stage, in situ reporter) PMID:17099895; (adult stage, immunohistochemistry) PMID:18399544
- dsx (doublesex): (adult stage, in situ reporter) PMID:31856635
- ITP (Ion transport peptide): (adult stage, immunohistochemistry) PMID:19565664; (adult stage, immunohistochemistry) PMID:25031396
- l(2)Mai179: (adult stage, in situ reporter) PMID:30315165
- NPF (neuropeptide F): (adult stage, immunohistochemistry) PMID:21826659; (adult stage, in situ reporter) PMID:21826659
- Pdfr (Pigment-dispersing factor receptor): (adult stage, in situ reporter) PMID:20394051
- per (period): (adult stage, immunohistochemistry) PMID:17099895; (adult stage, immunohistochemistry) PMID:16510731; 1 more
- tim (timeless): (adult stage, immunohistochemistry) PMID:17307880; (adult stage, immunohistochemistry) PMID:18399544; 1 more

Structure: adult Pdf negative s-LNv neuron
Adult s-LNv neuron that does not express Pdf (FBgn0023178). There is one of these in each ventral cluster of LN period neurons. It is located more dorsally than the s-LNv Pdf neurons (Helfrich-Forster, 2007; Rieger et al., 2006). It extends a single neurite through the medulla that invades the lamina, forming thin arborizations in the lamina cortex near the retina that terminate at the border of the fenestrated glia (Damulewicz and Pyza, 2011). In the central brain, it extends arborizations that predominantly terminate in the neuropil region close to the pars intercerebralis. This neuron also expresses ion transport peptide (ITP) (Schubert et al., 2018). It is an evening cell (Liang et al., 2016; Liang et al., 2017; Delventhal et al., 2019).
Identifier: FBbt:00007433
Synonyms: 5th sLNv neuron; PDF-negative s-LNv; PDH negative s-LNV neuron; PDH-negative s-LNV neuron; sLNv PDF-negative
Parent terms: is a adult s-LNv neuron; is a adult visual projection neuron; is a adult evening cell; is a LN ITP neuron; is a adult cholinergic neuron
